ATAF1 (AT1G01720) (part 2 of 3)
Arabidopsis thaliana, AGRIS AtRegNet

DAP-seq targets, PMID 27203113, continued:
AT3G23760, PORA, AT4G24950, MYB3R-3, GRF6, PMP22, PSKR2, AT1G30860, AT2G20350, AT5G09850, AT3G29577, AT5G65166, AT1G02030, HAI3, PGSIP3, AT1G66130, MEKK1, CORI3, UGT85A1, AT5G16280, GA2OX6, AT5G01380, MAC3B, AT5G39240, AT5G06940,
ABCG8, AT1G54020, AT3G49051, GLR2.3, RGF3, DUF4, AT5G15500, AT1G59850, CRK14, AT4G16640, AT5G49600, AT3G59260, AT2G15910, RTFL1, AT1G42515, AT1G26800, AT2G05600, LrgB, AT2G40205, AT1G68440, AT2G04300, AT5G67550, ABA1, AT1G04990, AT1G13200,
CYP705A20, AT5G43745, AT3G45530, NIMIN1, AT5G65660, AT4G36000, MAPKKK6, AT3G07920, AT5G17360, AT3G12915, AT1G61420, AT5G67411, AT3G16350, CDPK9, bZIP1, AT3G43750, AT5G27140, GAS41, AT3G16190, AT5G48760, ECT8, AT1G23037, AT5G16250, AT5G15680, BSL2,
AT4G30250, GALS1, AT4G32960, AT1G57660, YUC11, PMI1, AT5G56975, ADPG1, BAS1, AT3G15350, AT1G64340, AT3G59052, FIM1, DREB19, CCT1, AT5G28673, AT1G30945, FD3, AT3G61300, WAK4, AT3G47342, AT5G58880, AT5G38490, CKA1, AT5G60090,
AT2G31440, AT1G10640, NRT2.3, AT1G65870, AT5G13250, AT1G77122, HCF101, NRPB2, ALDH2C4, BCA6, RLP56, AT5G60430, INT2, ZW18, LBD31, RNR1, AT4G22000, AT3G05640, AT2G33830, CAX7, AT3G49200, HA6, AT4G17900, AT3G48020, AT1G56020,
CZF1, NAC2, AT1G27400, AT2G21040, AT5G47860, AT2G06760, AAE14, ATG8H, GSTU12, bZIP5, AT2G38010, RGL3, AT3G15800, AT5G52450, AT5G65320, ARG1, AT2G17064, CSLD4, AT2G22720, AT5G38810, ATPXG2, AR781, AT1G50190, AT2G22590, PGSIP4,
AT2G42190, AT3G06410, AT3G62097, PP2-A13, AT1G20480, SAG24, AT1G07473, AT1G29140, PRXIIF, MYB96, BCAT3, AT4G20930, CLL1, AT3G46186, AT3G25590, APRL5, B120, AT4G38932, AT2G25790, AT3G26490, AT2G16575, AT3G58260, AT1G44125, AT2G04480, AT2G26790,
AT2G42520, AT1G19230, HRS1, AT5G60520, IDL3, CIP7, AT5G66440, AT2G15880, AT5G34431, AT3G51150, AT3G12835, AT1G62075, TET9, AT1G25390, AT1G43680, AT1G73602, AT1G12660, AT2G45700, UTR1, HPR3, AT5G51500, AT3G27025, AT3G19480, AT3G56310, AT1G13609,
AT2G03410, MPK9, AT1G05770, AT5G07420, UBP11, AT2G10450, AT5G61750, AT2G37870, AT5G37220, AT3G28915, WRKY21, EXO70H3, AT2G25420, AT5G02570, PPD1, AT1G23810, NDL3, AT4G22165, AT5G49420, BXL1, AT4G26240, BHLH101, SC3, RALFL24, AT2G27580,
CTF18, AT1G53360, AT1G58025, AT5G59540, AT3G42545, AT5G43211, AT3G28680, AT1G69630, AT1G61200, AT4G11385, SR1, AT3G16070, AT5G05250, CCP1, AT5G40800, AT4G04730, AT2G32110, AT4G02541, MYB105, AT3G54120, AT3G28600, BRS1, ASPGB1, CYP77B1, ABCC3,
AT1G34020, pde194, AT4G28170, AT1G27170, AT2G24230, MLO12, PDCB4, emb1379, CCR3, NAC014, AT1G29952, CEP1, SCRL12, AT2G28770, GATL3, LGT8, LCR6, GH9C3, ATOBGM, AT3G62160, AT5G08360, UGT73C6, AT2G18370, AT3G09950, AT5G28690,
AT4G39420, AT3G36659, AT3G07910, AT2G01480, OWL1, AT3G23370, RH8, PRA1.F1, PnsL1, AT1G65907, AT3G06830, RLF, AT5G59140, ARA7, AT4G11570, AT1G03210, MIR166e, SYN4, AT3G51360, AT1G26330, AT5G50360, AT3G47800, PLDALPHA3, AT4G17250, AT2G06875,
AT5G03700, CLPS5, RPS2, AT1G14755, AT3G05936, AT3G43760, AT2G26692, ML3, PIN1, AT4G10400, AT5G13225, AT5G26710, AT4G27300, LCR30, CDKC;1, AT1G23620, ARF1, AT2G04190, HTB2, AT5G49525, AT4G32290, AT2G36730, CIPK15, BBX26, FED A,
AT1G53820, AT1G75600, AT1G52100, CYP71B14, WUS, AT1G12380, LBD9, UMAMIT36, AT3G45120, ATP-PRT2, AT3G66654, MIR390b, AT5G01890, AT1G43140, MYB107, EDA7, AT3G24040, AT2G16310, AT5G19090, UGT76E2, AT1G53163, AT4G20810, BBX9, TGG2, AT3G61840,
ZFP8, GLP5, SIAR1, AT1G23465, AT4G14165, KLCR3, AT1G56620, AT5G39000, CHR40, AT5G11820, OXA1L, AT1G62422, AT1G26450, MYB55, AT5G14690, AT4G07800, IDH2, AT2G43090, AT4G38250, SKD1, SIB1, GGP1, AT1G67180, AT4G38020, AT5G25440,
AT5G27300, HLL, AT5G05330, CYP97A3, AT4G34380, AT2G37600, ALMT9, LBD38, AT1G06320, AT1G54840, AT4G38350, AT3G11390, TBL6, AT5G03795, AT2G14060, IDD11, AT5G06420, FLS5, AT3G51057, ECR1, GIF3, AT2G47630, AT2G34750, AT5G55180, AT5G06520,
FAB1B, AT5G58375, AT5G27400, MYB14, AT4G19940, AT1G76350, AT1G61460, AT5G38710, AT1G48070, AT3G21710, AT4G30030, AT1G65780, KT1, AT1G05675, ABCG1, AT4G01400, AT3G57580, AT2G15020, KCS5, RL6, AT2G44670, AT3G25190, U6-29, CLE14, AT5G13350,
AVA-P4, AT2G20410, AT1G78420, AT1G73950, AT4G39040, AT3G26540, NIA1, AT1G28650, AT5G54585, AT1G70782, AT1G75570, AXR3, PTM, AT3G11510, AT5G46915, AT1G75870, AT5G07710, AT2G19010, AT3G53668, AT3G10460, AT5G50801, AT2G01023, AT4G01810, AT3G14480, AT5G08391,
MBP1, EDA12, ADS2, AT1G67148, MYB2, AT1G08035, GC1, ESL1, AT3G27220, AT5G24165, AT5G19760, AT5G40790, AT1G13448, AT5G59130, AT5G50340, AT4G23860, GSL05, AT1G28700, AT3G03040, AT3G46810, XTH10, AT4G34560, AT1G51990, AT2G28085, AT5G45500,
AT5G44080, AT1G75550, AT5G18940, LOI1, AT3G23550, AT4G03360, ALY3, CPK14, AT4G38810, AT1G28070, ftsh7, AT3G15960, AT4G16155, AT3G10760, AT5G65490, NAC083, AT4G16892, AT1G24320, RER1B, GASA5, AT1G33055, NMD3, AT3G44770, AT2G43261, AT1G11770,
DIM1A, AGF1, UMAMIT7, AT1G09900, AT4G35220, APS4, AT5G16420, AT3G55640, XPB1, AT4G13615, AT2G38410, RDUF1, AT1G07280, ANNAT4, NDA2, AT1G15772, FLA5, AT2G34280, BAG2, AT4G00940, AT3G56180, UGT71B5, AT1G78720, AT4G20340, PUM20,
AT1G79030, AT2G19320, AT1G68390, AT3G52500, AT3G61715, ARI12, AT3G57400, UGT76C1, AT1G03700, AT5G16567, AT3G10030, RBOHA, BPS1, AT5G39490, ABCB21, CHX23, AT4G12490, NS1, AT2G43210, DAZ2, AT3G62850, AT5G52950, SYP125, XTH24, PAP28,
PRP40A, AT1G43005, AT2G26695, AT5G05020, AT3G26612, AT3G45220, AT1G19990, DTX35, OTS2, RING, AT4G13455, AT5G20820, AT3G48800, AT5G14450, CXE20, AT5G20030, AT1G21020, AT1G50760, AT2G12340, AT1G73820, AT1G23410, SCAMP3, AT2G28780, AT3G21680, UGT75B2,
MYB6, CAX4, AT5G35777, AT5G55560, AT5G53880, AT1G34100, AT4G16720, AT4G17580, AT1G77280, AT2G07806, AT5G12400, AT1G31000, AT2G46550, CID9, AT1G50870, HEXO3, AT1G72510, AT4G20100, AT1G25550, AT4G15680, AT3G10590, AT5G37480, AT1G63960, AT4G30260, AT2G43140,
AT1G77600, LD, PUB4, SOL1, PAE2, AT4G01870, AT1G35365, AT5G07685, AT1G21975, 3BETAHSD/D2, AT1G53560, AT1G47810, AT1G61180, NRPA2, AT5G27510, CYP81F3, AT3G23900, SGP1, PGSIP5, AT2G10990, AtS40-3, AT1G49520, XND1, AKN2, AT5G52850,
TCP3, PUR5, ABI5, AT4G17610, AT2G24410, AT5G57887, AT4G24805, AT3G45950, YSL7, HB53, AT5G24050, AT3G16510, AT3G26805, OBE2, AT2G20280, AT5G37445, SS2, P5CS2, AT1G51035, AT1G68238, ACX4, ELP6, AT3G61260, AT2G02050, AT4G33140,
AT4G23090, AT2G43150, AT2G02660, AT3G46600, AT5G42430, AT2G15128, AT3G52210, VAR3, AT2G45750, HVA22H, AT5G57010, AT2G45220, AT1G05350, AT5G59450, AT1G21470, AT2G27310, IAA9, ROPGAP3, GUS3, AT1G73510, AT4G31280, ATML1, AT5G53940, AT1G24350, AT5G66340,
AT2G17410, AT1G49470, AT1G23200, UNE17, AT3G58430, AT1G78800, GH9C2, AT1G20240, SUS1, SRF6, AT1G30660, AT1G11340, AT5G28928, AT3G29095, AT5G24790, STT3A, WOX7, AT1G30750, AT5G67540, AT5G62730, AT1G22470, AT5G58412, RBCS3B, ABCE2, AT2G17785,
NRPD7, AT4G32390, AT5G22791, AT5G35690, AT2G42180, AT2G17060, AT5G07571, AT3G46280, AT4G30470, AT5G61880, AAH, AGL104, STN7, AT3G22750, AT3G45510, PHO1, AT5G08580, TOM1, AT1G20520, CRR28, AT3G60520, HIPP25, AT1G20640, GPAT3, AT3G32455,
AT2G44930, FOP1, AT1G11070, DDB1B, OFP6, LOX1, AT1G14960, AT1G01830, GPX7, SRS5, AT2G45840, AT1G15890, PIP1;4, AT1G22767, AT4G27900, AT3G56420, CLE17, AT5G59770, AT5G54148, AT2G01640, AT4G09784, AT5G19270, AT1G01310, AFB2, AT4G02120,
RSZ22, AT2G20500, AT3G10585, MYB86, AT4G34600, UGT76C2, AT1G76590, AT4G09630, AT3G25910, ACA9, AT5G14700, AT1G71150, TPR2, AMT1;2, AT5G49950, AT1G13760, AT4G01960, AT2G34000, AT3G18300, AT5G22315, ATM1, AT1G77750, AT3G62730, AT4G14970, LSU3,
AT2G33350, ACX2, ATAUX2-11, XDH1, AT1G66710, MBD7, NFXL1, AT1G27670, AT1G55880, AT4G29570, AT1G28040, PHT1;3, COL9, AT2G44660, ATK3, AT2G45590, AT3G44630, IQD1, CNGC15, IWS2, NAC048, PXY, AT1G55680, NAC096, AT5G47050,
AT5G59760, AT3G07010, AT3G48900, GAE5, UBP1B, SBP2, STP14, AT2G20060, AT3G55890, LOX3, AT1G52370, FSD2, AGP1, TEL1, AT4G21950, AT2G06060, AT5G16960, IDD5, MKK8, AT5G54210, DOGT1, CRK32, AT1G30935, MYB47, CAT6,
OVA6, AT5G08055, AT3G56830, HAT2, AT1G64065, LAC5, ZIP5, PRXCB, ERF1-1, VSR3, PEL3, SBT3.12, NHX6, ATSRL1, AT4G17670, CYP71A12, AT5G18340, NET2D, AT2G34170, NRPB6B, NRPB8B, BGL2, AT3G23645, AT2G33520, ABCA8,
AT1G12020, AT3G50295, HPY2, AT5G50915, AT4G32420, AT1G25530, AT3G47400, AT1G60460, NPR3, AT1G67190, AT1G76530, AT5G40450, AT5G60760, FH8, NCED6, AT1G47640, PEPR2, AT3G28610, RRTF1, AT3G05270, iqd32, AT2G36835, AT5G36130, HAI2, ACD6,
WAG1, AT1G54355, CDS4, AT1G65000, HXK1, AT1G61620, AT3G09830, AT1G02260, LRL2, ORP4C, GRP14, AT3G18940, PRT6, AT5G27043, MAPKKK13, TI2, AT5G19100, AT3G49725, LPAT2, AT2G18330, AT5G47590, AT3G09550, CEP2, AT5G57730, AT5G22920,
AT2G33255, AT5G52720, ADAP, AT5G54530, AT3G02070, HA8, PP2AA2, MUR4, CER2, CST, AT5G42720, ROD1, AT5G64552, AT5G35425, AT3G46500, AT1G74510, AT1G27285, AT1G63835, HYP1, TOE3, AT5G62340, AT1G06710, AT4G39590, FPF1, AT3G14580,
AT1G57810, AT3G22050, PDF2.1, AT1G21070, CSLD2, AGO9, AT4G36530, AT3G13590, AT3G31023, RUG2, AT2G32487, RFI2, AT5G42640, FP3, AT1G09890, AT5G15110, AT1G62030, AT5G18600, EXP3, scpl20, AT2G04520, NCED2, AT5G11600, TRM12, AT4G22120,
ChlAKR, SULTR3;2, AT3G54460, AT4G03420, AT2G19806, AT3G44830, ATSPS4F, PLDP1, AT1G67340, AT1G13310, MYB112, FAR6, AT2G41780, AT1G25570, ARI1, AT2G18840, RBOH F, CALS5, MIND, MYB102, AT3G44080, AT3G60238, RD21A, RWA1, PDE337,
AT4G34920, SAF1, SHT, PHB, ACT9, BZIP9, BCS1, AT5G01170, AT1G58040, AT3G52302, BSK1, AT5G26130, AT5G67350, AT5G54040, AT1G52210, AT1G09160, AT3G24250, RIP2, SUC2, AT2G44925, PETE1, CYP96A3, UMAMIT45, MAML-4, EX1,
TEL2, AT5G39861, NSH3, AT4G27657, AT5G40250, AT5G25570, SAC3C, AT5G28464, AT5G49448, AT3G10910, AT5G65520, RFL1, FAP1, AT5G66780, AT5G06490, ACO1, AT2G29070, AT2G36700, HDA9, AT1G56300, PEPC1, SETH1, AT5G66560, MAPKKK17, RPP5,
AT5G14880, MVD1, HB40, PDIL2-2, EMB2279, AT4G13580, AT5G43100, SCPL27, AT5G51880, NPC4, AT5G43120, AT2G23755, AT1G32740, AT5G59240, AT4G03410, AT5G07090, AT1G19070, AT1G03350, SAPX, AT2G31700, APS3, AT4G06700, AT2G36720, AT1G68380, CRU3,
AT2G33890, CYP82C3, AT4G22490, AT3G07620, AT5G47229, AT1G02420, COL1, GA2OX7, AT2G01210, AT3G26140, BON3, FUS5, Mfl1, DEG1, AT4G03020, AT1G48530, GGH3, AT4G21970, AT5G07810, GRF3, AT3G19895, BGAL9, AT1G60783, ECHIA, AT5G66816,
AT5G19165, AT3G47650, FD, GLTP3, CPL1, TPS03, AT1G52200, AT3G04970, AT3G16180, AT5G58520, BOP2, AT3G16851, AT3G23460, AT1G36110, AT1G78260, AT5G19250, IBH1, AT2G28920, AT1G78250, AT5G18470, AT5G07322, AT2G01667, AT5G18610, AT1G23910, LSH4,
AT5G09460, AT5G21940, GrxC5, AT4G34588, AT4G27840, AT1G49750, GRP18, AT1G78030, AT3G11740, CSLE1, AT5G64790, AT1G28327, RAB8C, AT2G38905, AT3G05620, CINV1, MIR156h, ADS1, CLE2, AT1G43575, AT5G28300, AT4G31136, MGT3, AT2G35612, AT2G18690,
COAD, GGP3, NRP2, TPS8, AT5G59990, AT5G47690, ADF3, AT2G19200, AT1G09310, NPL41, AT3G10240, PIP3, AT2G30840, POR, ERD6, AT5G08600, CYP71B33, AT5G19485, AT3G49055, LPLAT1, AT3G14710, PRF5, PRMT4A, AT5G51000, AT1G68410,
AT2G41225, AT2G01250, AT3G60990, AT3G58420, AT1G80150, ANT1, CYP76C2, AT1G68820, NHL12, DUF7, EMB2247, AT1G54290, AT1G31550, AT1G06090, AT2G25730, AT4G25770, AT5G40382, AT4G14480, AT5G19480, AT3G16840, AT5G18130, AT2G27500, AT5G04250, AT1G66620, AT1G53800,
AT1G48510, AT1G08040, FMO GS-OX4, sks14, AT2G38570, AT1G27820, AT1G16520, CYP38, AT2G11015, TRM3, AT1G16820, AT3G07150, AT2G20790, AT1G30250, AT1G69660, RA-5, BSL1, COPT3, AT5G11090, AT1G10090, MYB30, AT2G25310, AT5G11940, UNG, AT3G62570,
MIR157b, AT5G23027, SCPL13, AT3G23040, KNAT3, AT3G43825, AT4G32120, ARSK1, AT1G42460, BBX32, AT4G33945, AT4G22217, AT5G61350, MLP329, AT3G11860, MC8, AT3G30520, FLA12, AT4G10150, AT5G59230, AT1G72490, AT5G28535, IDD4, CIPK8, AT4G10170,
AT5G42235, EMB1303, AT4G32250, AT1G80000, AT4G12190, TFL1, AT1G08440, AT1G07870, AT4G28080, AT2G45040, AT2G24696, AT3G21690, YLS7, SSL3, CHAT, AT1G18390, JAZ1, AT2G03020, SK13, GGPS2, RGLG1, AT1G22460, AT2G47485, AT5G20950, GRF1,
AT5G67488, GP ALPHA 1, MEE62, AT3G50280, AT4G39235, AT4G08076, BGAL17, ECI1, AT5G64430, GLTP1, AT1G69570, WRKY27, AP4.3A, UF3GT, AT1G04650, AT4G27340, FH3, AT5G04060, GRF12, DELTA-OAT, AT3G20240, WRR4, FRO3, TPK1, AT5G57330,
PIE1, TOPII, AT5G19420, CYP91A2, ARR4, AT4G34750, AT2G01410, AT2G41380, PAO2, PRA1.A2, AT1G15120, RWA3, VDD, AT1G62770, NRPD1A, AT1G18830, HSFA6A, AT3G11770, REV, AT1G26100, UBP10, CLE1, ASL9, LOX2, ASG3,
AT5G61950, CIPK19, AT5G24210, RD20, TTN7, AT2G26230, ILR3, CBL9, ORP2A, ARGAH1, AT4G22030, SCO3, AT3G46360, NAC041, SBT4.12, AT1G47300, AT4G28070, AT5G45240, AT1G57610, AT3G16175, AT2G30930, CML11, CYP71B7, AT2G46192, SVL5,
AT1G19900, IDD1, AT3G19370, ADT1, EPF2, AT2G18570, CHR24, AT2G39445, LHT2, WAK3, HSL1, AT1G80960, AT5G41110, MYB65, FBD1, AT1G06475, HUB2, TPLATE, LEA7, MYB31, CAD1, AT2G36240, AT3G10915, AT1G18485, AT1G56520,
AT3G42179, AT1G78830, AT5G55040, ARP6, AT5G22120, AT1G65352, TRE1, BLH2, QS, AT5G38500, AT3G51390, BAT5, AT4G05500, AT5G18490, VND7, GID1C, AT4G19220, AT3G07200, AT5G04238, AT5G39865, CYP78A9, AT2G38380, AT3G18560, AT5G35660, MEE12,
MYB48, AR791, CLE26, LPP4, BGAL1, AT4G21445, AT3G61678, AT5G26622, ABCG2, AT4G32700, RPA32B, AT3G50800, AT1G06760, RAD51, AT3G04721, PTAC16, AT3G05940, AT1G03730, AT1G36500, AT1G27710, PHYLLO, AT5G19850, AT3G18860, ATI2, HHP1,
AT3G54570, AT2G36895, AT2G29300, FdC1, MRH2, NIH, AT2G19130, AT3G45252, AT5G07400, TIP, AT3G42713, AT1G27100, HDA05, DET2, AT2G47890, CYP714A1, AT5G21100, scpl26, AT3G07120, NVL, NCED9, AT1G78400, AT2G18980, STOP1, AT4G32440,
HOT5, AT5G31804, AT1G23040, ABCG6, ABCG23, ACT7, PP2-A14, CYP51G2, PDS1, RTFL12, MEMB12, RAN4, AT3G56350, AT4G20210, AT3G62640, AGL33, DRP4D, NF-YA4, AT2G13460, STN8, AT3G21650, AT1G50140, RLP22, AT4G31985, AT2G39870,
AT3G15909, PPCK1, AT4G12100, AT2G04235, EBF2, FUT13, AT5G35110, AT1G02460, ARA-2, SURF1, AT4G04790, GDPD2, AT5G50130, AT5G40750, AT1G26950, AT1G71480, AT3G12590, CPK20, SCRL2, AT5G52355, AT2G35910, CLE10, AT3G19530, AT2G35470, TAG1,
AT3G22510, CYP94B2, SS4, RLK4, AT1G11280, CRK40, SQE2, AT5G53600, AT2G20050, AT1G05250, AT5G06990, AT5G66390, NUDT24, AT2G01610, CYP81D11, AT1G31950, EFR, WOX10, AT5G04120, AT5G57310, AT2G30310, AT3G25795, KIN10, AT5G18850, AT1G64830,
G6PD5, AT3G21352, AT4G16105, AT5G53650, ATNTT2, 4CL5, TMKL1, AT2G43700, PUB29, AT3G27420, WEB1, GDPD3, AT2G03810, AT1G05835, AT3G03290, AT3G50210, AT1G07560, AT3G43180, AT5G25425, AT1G28310, AT3G58000, AT1G22660, AT1G78810, HB21, TERT,
AT3G09915, FKD1, LAC16, AT2G30480, AT2G23870, AT2G07704, STP11, AT1G61970, AT4G08800, AT5G01780, EMB1674, AT1G61610, PRS3, PMEPCRF, CIPK25, WRKY6, SK42, AGL79, AT2G41473, AT1G47860, ATG18G, AT4G15430, AT3G16660, AT2G27630, AT5G11242,
PTR1, emb2742, AT1G70820, PUM21, AT2G38100, AT3G45560, AT5G35450, PHL1, AT1G30820, NOI, AT5G24450, AT4G02720, ARF6, AT4G10500, AT1G21400, AT4G02820, AT1G23030, AT1G11960, AT1G52710, AT4G33420, FEZ, U6-1, AT5G06165, AT5G38100, BZIP61,
HA2, AT2G05435, AT4G18596, AT1G51402, AT4G28790, AIR3, AT2G37960, AT5G24740, TBL4, AT5G59600, AT1G53190, GulLO6, BOR5, AT5G35601, MYB16, DCL1, ARA6, CCP3, AT3G48630, PUM17, AT5G01020, AT5G01480, AT5G22470, AT2G06025, GRP3S,
AT1G10990, AT1G42530, AT4G17245, AT1G06260, AT5G60700, HB-2, RING1B, AT5G45200, BGLU16, AT4G17990, CRR4, MSH6, AT5G55100, AT4G23540, SYTD, AT1G11860, AT4G36515, AT3G17540, ARP1, AT2G29320, SKP2B, RAP2.6, AT1G62766, AT5G38070, CIPK5,
AT1G22230, AT4G05490, NRT1.5, AT4G39830, PRA8, AT3G32040, AT3G16800, FRD3, AT4G32765, AT5G41540, TKPR2, AT2G26800, HDA15, AT3G46385, MCM4, ERF15, AT3G20975, AT2G36724, AT4G22900, AT1G02150, AT3G01202, AT5G24155, PROT2, AT1G22870, AT5G57170,
LBD41, AT3G17998, AT2G41342, AT3G12320, ABS2, GTL1, AT4G23530, RGP4, AT4G07945, AT1G15670, LOG8, NAC010, PEPR1, AT2G30660, MAPKKK21, HB34, KNU, AT5G42510, AT3G09540, AT4G35510, RPF1, KCS16, NRT2.2, CKL6, NF-YC8,
HON5, AT-P4H-1, AT5G52500, PIN7, AT2G13128, AT4G16970, SEC1B, VPS11, AT1G49032, AT4G17612, AT1G12244, GRV2, AT1G62660, UPS1, AT1G49920, ASG1, AT1G21350, AT1G70160, AT4G19150, AT5G17840, AT3G50140, AT1G09575, STRS1, AT1G33030, APA1,
AT4G33320, AT4G32130, AT2G35590, AT3G44713, AT5G15390, OBP3, MNS2, AT1G19010, eIFiso4G1, AT2G43880, AT5G07380, AT1G31300, AT3G28630, LTP12, AT5G07675, AT1G42924, AT3G44700, AT4G10690, AT1G11230, GSTU20, ZIFL2, AT5G54700, AT2G41150, AT4G21216, AT5G03870,
AT3G02900, AT3G02242, AT1G80970, AT4G27190, PLPB, PLAT3, AT1G49260, AT3G29764, AT1G47680, AT1G43310, CIB1, ATOEP16-2, PLT2, AT1G26200, AT5G47700, AT3G13510, AT5G58510, ATN, MYB64, AT1G71730, AT2G04500, HA4, NAC3, BSL3, AT1G73050,
AT3G20640, WAK1, AT1G70390, ABCG15, AT2G03667, AT4G23680, AT5G22090, EMB3143, AT3G62580, PSK1, MYB13, PP2CA, CYP96A4, AT5G17390, AT5G63941, UPB1, AT1G49570, PUB43, AT1G62450, TPPG, AT2G12770, AT3G49030, AT1G21320, AT5G60010, AT1G52420,
RPS15AD, AT2G47550, PRX52, AZG2, CLPX, AT5G36160, AT5G34925, AT1G65920, AT1G51040, CKX5, AK3, ELF4-L1, UGT73B4, AT5G24370, AST91, AT4G35295, AT4G26830, AT1G49960, AT3G58877, AT2G32795, AT2G30450, AT1G68240, GLX2-1, AT3G60050, AT3G26460,
RK3, AT2G46535, AT2G01920, AT2G30550, AT2G40233, UGT84B2, AT4G02190, YUC6, NRT2.7, AT1G17930, GXM2, AT4G33905, AT4G01590, AT1G33780, PDIL1-2, AT4G18540, YUC2, AT1G13160, AT3G32980, AT4G31880, AT4G09745, AT4G32050, CAX9, AT3G50290, VAR2,
TUB2, AT1G68490, AT3G28590, PIP2;5, ATGRIP, LINC3, AT5G60250, AT5G14030, AT5G09462, AT4G10450, AT3G48970, FUS3, AT5G08230, AT2G34820, AT5G46170, BEL1, AT4G14020, AT2G35730, NRT1.8, CAX3, AT4G29490, AT4G19645, AT5G30495, LSM3A, SERK4,
AT4G22770, AT3G17640, AT1G35537, AT4G28811, AT1G34220, IQD28, AT5G50230, AT5G65170, AT1G48720, AT5G25920, HVT1, AT3G08630, AT2G46455, AT3G14410, WRKY3, MYB100, CSLB03, VPS9B, GRF11, AT5G25330, AT3G20015, AT4G06640, AT2G31210, SSL1, DEAR3,
AT3G58960, AT3G24120, AT3G04300, MKK4, AT1G26771, AT3G63290, SPS3F, AT1G75230, AT1G61230, AT4G08360, AT5G38700, AT2G23230, PCNA1, XCP2, AT1G65830, AT1G34230, AT2G42710, AT3G57680, SUC9, AT1G48390, AAP1, AT5G59930, AT5G04730, AT1G02380, AT2G28671,
AT2G43932, AT5G61540, RGE1, BGLU29, XK-2, FRU, AT1G43666, PHR1, ATTPPA, GLT1, AT1G73750, AT2G32910, AT1G70570, AT1G01710, UMAMIT41, AT5G07160, AT2G46250, CuAO1, AT1G58602, AT1G68400, AT5G33382, WRI1, AT4G31330, AT1G73160, ArRABA1h,
ALE1, SERAT2;1, AT3G56060, FKBP12, CLV3, AT4G32160, NAC080, AT1G43600, AT2G03250, RNS2, AT2G05980, RBE, GC4, AT1G20460, UMAMIT20, NET2B, AT4G17585, UGT84A2, AT2G25780, BGLU1, AT1G52330, NF-YA5, AT1G03520, AT1G57730, HISN5B,
NAC095, RHON1, CVL1, RTFL2, PP2-A8, CYP94B1, AT1G71840, AT1G31670, AT5G38750, AT5G02420, AT1G48598, AT4G31660, EXPA10, SDN2, TBL1, TES, AGL62, KNAT4, AT1G69790, ARI9, AT5G67090, AT5G35416, UGT76B1, AT3G25572, AT4G14460,
AT4G36560, AT1G14450, WAKL4, AT1G67120, HIPP22, AT5G24355, ATG2, AT4G10080, BOA, COR27, AT1G26920, AT3G10300, AT3G52240, EMB506, MIR164c, FPA, AT2G16220, AT3G60340, AT1G34330, RBP45A, AT5G03180, KCS19, AT1G69480, AT2G28400, GSTU9,
GEK1, AT2G16790, GPAT6, GRXS13, MLO2, AT5G37160, AT5G20840, AT3G47380, AT4G32930, AT3G18600, AT5G11770, AT2G18735, AT3G17152, AT1G09500, TRM14, AT5G09876, AT1G60080, AT1G49220, AT3G14220, AT1G04540, AT2G15300, ACA10, AT4G05380, AT1G79570, AT5G38950,
BAS, RALFL19, RPB5C, AT1G29080, MYB104, MUG1, UBP17, AT3G49820, AT3G62080, GME, AT5G41640, ACLB-2, SPHK2, SDG20, AT1G14345, ARC5, PAKRP1, AT3G45730, AT4G30990, AT1G72880, AT1G45140, AT4G12270, BCCP2, ROPGEF3, AT5G66220,
CNX1, BCAT-2, AT3G53430, GOX3, AT2G02590, AT4G30150, JAR1, AT5G52940, SBT5.4, AT2G19790, AT3G57570, MRH6, RALFL7, AT4G17660, EMB2271, AT2G36770, AT3G13670, GPAT5, AT5G50760, AT1G47530, AT1G14630, AT4G22580, AT4G26880, VIP4, SPA4,
GONST3, AT3G12050, KLCR1, AT3G14970, AT3G49070, AT1G62870, CYP705A16, TBP1, AT4G21605, ARCK1, AT1G05270, AT1G01320, GLY3, AT5G18420, AT2G37540, SYP23, AT4G29070, AT5G54820, AT1G67300, AT1G25400, EDA31, AT4G08967, AT5G02970, AT3G22550, AT4G30400,
ATL2, AT1G63190, AT1G30473, EMB3135, TSA1, TBL9, AT3G51915, AT3G58830, AT5G38820, ADF5, MYB39, AT5G54100, AT5G60000, EMB1241, SELT, AT4G04953, DOX1, ZAT6, LTP5, AT1G52347, AT2G19660, AT3G48760, AT3G08980, CYP71B6, SCE1,
CYP71B27, AT5G20500, AT3G46770, ftsh3, AT3G43420, ATS, ABCB14, AT1G07750, AT5G64670, AT1G24265, CPK27, ALF5, AT2G25330, ILR1, AT2G41170, VCS, HK5, AT5G57040, AT3G23605, DREB26, AT1G16500, AT4G09690, PNG1, SFR2, MIR850,
AT3G06390, AT5G60966, ACX1, AT1G51802, AT4G13270, HEB1, AT5G39020, GATA9, AT1G23390, AT4G33590, AT4G26580, CSLA10, AT5G51390, AT3G08670, LCB2, AT5G30490, AT1G70209, NAC003, AT2G35290, AT3G43573, AT4G11900, MYB111, CRK16, AT5G15560, ACBP2,
ACHT5, MYB28, AT1G64890, AT1G31772, ALA3, AT1G67130, AT4G15590, LPPepsilon1, NAC050, AT4G23740, LCR17, AT3G48515, AT4G12290, IAA14, CT-BMY, AT1G75050, ZFHD1, AT2G04100, AT2G41130, AT5G66790, AT2G39020, AT3G03670, RPS13A, MOT2, NIP2,
AT1G22610, AT4G38060, AT2G03470, SPHK1, AT5G65040, AT5G18630, AT5G01090, AT1G76120, PROPEP6, EDA9, AT1G33420, AT1G22010, MRN1, CDG1, AT1G74580, AT5G02890, ESK1, AT3G51660, AT1G70990, AT2G41480, WRKY26, AT5G66950, AT3G30570, F2KP, NIT4,
AT1G21580, AT3G61947, LAS1, AT1G40104, ASP3, WRKY66, SCL33, RPS17, LAS, AT1G08230, AT4G30100, AT1G69610, AT3G01513, AT1G50120, PRPL28, AT1G74010, RALFL4, TT4, AT2G22730, ROP1, AT5G50840, AT3G17850, SPPL2, AT3G09040, BETA-OHASE 2,
AT2G25605, AT2G03350, AT2G19460, AT5G46100, AT1G18850, AMT1;3, AT1G11905, PUP1, RLP32, AT2G45630, AT1G10682, AT3G28310, AT5G62760, WRKY60, AT3G13280, RALFL22, CYP714A2, MIOX4, AT4G39860, MYB79, AGL95, DWF4, AT1G69730, AT1G07330, AT1G71240,
AT2G39580, AT1G49500, AT4G33920, CHX6A, AT1G63480, ML1, AT3G06310, AT1G23770, AT3G49550, AT4G25090, AT5G48710, AT3G59480, AT3G21080, SBP1, AT5G05320, MAKR2, AT5G19810, AT5G49860, AT3G01820, WRKY31, ROT4, CLE4, alpha-ADR, AT4G08730, MEB1,
AT1G03390, CRK19, AT1G26916, ARIA, APS1, MDH, COBL8, RIP1, PRK2A, CYP71B23, AT1G17744, YY1, AT4G35870, AT1G60110, AT2G36780, AT2G37830, AT2G09800, AT1G06148, AT3G27540, AT4G14368, AT1G63470, AT1G52990, AT1G07850, PEX11E, ACS2,
AT1G20225, MEE18, AT5G47530, AT3G29034, NPY5, BCAT-1, AT2G04230, AT4G02420, CPISCA, AT4G34330, HPT1, AT4G28350, AT1G51930, AT5G58150, AT4G03120, AT1G21475, AT1G26640, AT5G04910, AT3G61500, ROC7, AT2G18115, ROPGEF10, EXPA1, AT2G21725, AT3G14380,
CPUORF7, AT2G29930, RIC2, AT2G18340, AT3G42178, AGAL2, GlcNAc1pUT1, AT5G54130, CYTC-1, LON1, PIP5K2, AT5G52760, BRH1, AT4G32640, FAD2, AT1G49560, AT2G40360, AT5G67630, AT2G36916, AT3G47980, AT4G01895, VLN2, TAF11b, AT5G02450, AT3G30740,
AT2G25737, AT3G15700, AT3G63460, AT4G10507, AT2G27375, AT4G22545, AT1G77800, AT1G61270, AT5G26080, AT5G18037, AAP3, AT1G66450, SEU, BETA-VPE, AT1G76020, MCT1, AT1G58130, TPPC, ELF5, AT1G22080, AT5G46720, ARL2, AT2G03955, MYB49, YUC1,
AT4G11910, GH9B15, AT3G26782, AT2G27930, AT5G56790, AT3G53080, AT5G64220, SGR2, AT1G60150, SHP1, AT1G13605, ABCG26, AT5G14370, AT2G16520, AT5G14850, ABCI9, NF-YB8, AT4G27510, PRMT6, AT3G49220, AT2G46995, AT2G29150, PEPKR2, AT1G49310, AT3G19515,
TAF11, SCPL7, PSAE-1, AT5G38730, UBC22, AT2G15280, AT3G19620, AT3G54360, WSD1, AT4G30650, PDLP6, MIR167c, AT2G37160, EXL4, PES2, WAVE5, AFB5, MYB1, AT3G51130, Haspin, AT5G11070, AT3G52605, GATA4, DWF1, IDD7,
GONST2, AT3G47000, AT1G53340, AT3G57540, SPPA, AT5G47330, AT5G46200, AT1G24733, AT1G21010, AT1G02080, AT4G16810, ILL6, AT1G55535, AT2G32050, SKIP3, AT3G49115, AT5G45085, PXN, AT4G39970, CYP71B24, AT5G22430, AT1G79720, AT1G69543, RPL21C, DREB2A,
AT4G24070, AT1G22930, MUM2, AT2G41760, KAO2, HSF4, DAYSLEEPER, XRN4, PPDK, AT1G75460, AT2G20080, AT5G19890, SULTR3;5, AT5G38620, AT1G26250, AT1G35630, AT3G22345, AT3G29153, AT1G64142, AT4G23440, CIPK17, AT1G14460, CIPK7, CDA1, NAC007,
SHN1, AT3G02280, CLE9, PrfB3, AT4G36460, AT3G28880, AT1G73380, AT4G01897, AT3G62270, PRPS20, AT5G49280, AT3G47210, MIR400, BSK6, AT3G59120, AT5G41890, AT3G21040, AT4G21110, AT3G21540, AT3G04150, AT2G38370, AT1G48280, AT5G02690, AGY1, AT5G52660,
MUG7, RTFL13, TFL2, AT2G34800, EXO84B, UGT85A3, AT5G48310, LCR43, AT5G46910, AT2G19100, PP2C74, AT5G50140, AT5G06980, SBP3, AT2G24530, AT5G42350, MYB22, PE11, FHY1, WAKL3, MAPKKK16, AT3G47250, WOX2, GLR2.5, AT3G22150
